Organism: Caenorhabditis elegans
Source: WormEnrichr library GO Biological Process GeneRIF Predicted zscore
Set type: genes predicted for the term from their co-expression with genes already linked to it

Genes (200):
ints-3, cec-10, taf-2, Y41D4B.4, tftc-1, gap-3, npp-3, M03C11.3, usip-1, unc-40, npp-7, mcd-1, K12D12.5, K09E3.7, ama-1, mbk-2, pqn-20, top-3B, F45F2.10, crml-1, taf-6.2, ssl-1, dock-11, znf-236, hrde-1,
kin-4, num-1, klp-19, pid-5, ufd-3, tol-1, inpp-4B, mtm-3, hsr-9, F25G6.9, pigw-1, ZK524.4, lat-1, uba-1, nos-1, sqv-5, sam-10, C06A1.4, uba-2, rga-4, egg-6, mrp-7, sumv-1, glp-1, lin-7,
W02H5.2, hcp-1, plk-1, phkb-1, apc-17, cyh-1, pifk-1A, sas-1, mdt-17, pos-1, npp-8, tag-266, ppm-1.D, ced-3, xpd-1, pgap-1, cpb-3, sinh-1, cand-1, cip-2A, athp-1, rict-1, npp-12, ing-3, rcor-1,
wago-1, depd-5, daf-2, gldr-2, T11G6.5, F33E11.3, wdr-20, reps-1, atm-1, mex-5, meg-2, dna-2, F25B4.3, jmjd-2, ztf-20, psme-4, gla-3, ani-1, attf-3, eel-1, Y50D7A.8, F26F2.7, lex-1, npp-10, ZK688.5,
sqv-6, C50F2.2, age-1, W09G3.6, set-9, snrp-200, slmp-1, Y53F4B.9, C09D4.4, mrck-1, daf-18, zif-1, vab-1, Y56A3A.16, zyg-9, F41H10.3, puf-6, tbc-20, Y60A3A.11, lin-36, pqn-87, puf-10, tbc-2, Y92H12BR.7, fnip-2,
ced-5, icp-1, mip-2, tsct-2, cmtr-1, pole-1, let-765, rga-3, imb-2, set-16, pold-1, mrp-4, cogc-1, cnk-1, wnk-1, zfr-1, F23D12.2, plx-1, Y50D4C.5, let-711, R10E4.11, picd-1, maco-1, gsox-1, wve-1,
Y79H2A.3, mask-1, scpr-1, M01B12.4, rpn-5, Y48G1C.8, fcd-2, mcm-2, gld-3, hmp-2, C10G11.6, ptc-1, R05H10.3, rbm-26, gld-4, ttc-7, unc-71, sur-2, trcs-2, nmy-2, ints-1, snf-6, kin-18, par-4, ccr-4,
sup-17, par-3, F26G1.1, wago-4, usp-4, meg-1, hrpu-1, D1044.6, bltp-2, tbx-36, gldi-3, zwl-1, C32D5.10, picc-1, F19B10.5, rbc-2, npp-9, arid-1, gls-1, ubr-5, mtm-10, npp-14, ulp-2, ints-2, ptr-2

Set: positive regulation of cell division (GO:0051781)
